VRK1 (VRK serine/threonine kinase 1)
Homo sapiens, KEA3, prePPI library

Content: binding partners predicted by PrePPI

Interacting proteins (356):
UBE2V2 TNIK ACTR8 RAN CSNK1G3 COIL TTK CCNA2 SRPK2 MYO3A VCP EIF2AK3 MAP4K3 UBA2 NTRK3 GSK3A SCYL2 HSPA4 PRP4K PRKACG MAP3K13 CSNK1G1 PIM3 MKNK2 HDAC2
CWF19L1 CHEK2 HSP90AA1 SEPTIN7 RACGAP1 GSK3B PDCD11 MAPK10 WEE1 YWHAZ CREB1 VARS1 PRKCI PPP2R2A RIOK2 TARS1 COPS4 MAP2K7 USP39 CSNK1G2 ELP2 MNAT1 RAD21 PYM1 CAMKK2
PRKACA TRPM7 TSSK4 CYP1A1 INSRR NDUFA9 GRK5 TSG101 PRKACB PFDN4 RBBP7 HNRNPR MAP4K2 CLK4 ERBB2 CDK12 PAXIP1 YWHAQ CHEK1 FTSJ3 TRIM24 CLK1 ULK1 LYN AURKC
RECQL ERN1 MAP3K9 BUB1 CLK3 SGK3 MAP3K1 TAOK3 CDC20 ELP1 OLA1 CUL3 MAP3K11 PRKD3 ROCK2 GRK1 CAD TLK1 CUL2 CCT6A PRKCQ EZR PTK2 PRPF40A CLTC
STK3 ALK DDX18 CDK1 CDK2 H3-4 PKMYT1 MAPK8 SUMO2 RAD50 FER SF3B5 H2BC10 CDK4 TP53BP1 PLK3 CSNK1A1 LBR AURKA MEX3B CIT CCND1 SNW1 RWDD1 UNG
CDC42BPA TLK2 MAP3K3 GRB2 PTPN11 RPS6KA3 H2AX MRPL18 HNRNPA1 CHUK MARK3 VRK3 TAOK1 PARP1 PLK4 PDIK1L MAP3K12 TGFBR1 DTL IGF1R CSK H3C13 MAPK12 SFPQ CDC37
EIF4E SMC3 DDX31 HSPH1 MAP3K7 STK17B JUN NEK4 CSNK1D BARD1 TFAP4 RPA2 HSPA8 NEK2 TRIM28 UHMK1 TAF1 EIF2AK2 IRAK1 PPP2CA CDK5 PAK1 BMS1 MCM2 PRKDC
PSMA3 ATM NEK11 SHC1 SET CSNK2A2 MAPK1 TRMT1L AURKB MOB1B EIF2S1 PKN1 MAP4K5 LIMK1 EP300 CUL1 DDX54 CSNK2A1 HSPA5 PKN2 STK25 PBK SERPINB5 CORO1C JAK2
MAPK13 ZAP70 CDC25A NUCLEOLIN MAP4K1 PLK1 MAPK7 ATAD2B HSP90AB1 SRSF3 SUMO1 GTF2E1 ATR MAPKAPK5 TNK1 PAK2 RBM25 EIF2AK1 MAPK15 CDC7 KDM1A CCNE2 IRAK3 NLK LRRK2
PIK3CA DYRK1A RBL1 UBC RIPK1 CTNNB1 SRSF1 SRC MCM8 MAP3K10 MASTL SRSF7 LMTK2 CSNK1E DYRK2 CCNE1 ROCK1 CDC27 PIM1 POLR1H RBBP4 CAMK2B CIP2A RAD23B UBR5
CCNC HNRNPC DNMT1 STK4 DAPK3 PSMA2 MSH2 TP53 DHX9 EGFR CCNF CDC6 SCYL3 ATAD2 SYK LMNB1 CDC25C RPS6KA6 RIOK1 LEO1 CSNK2A3 XPO1 TOMM70 ATF2 HNRNPM
RPL27A PRDX3 YWHAE FEN1 PRKAA1 MAP3K21 ABI1 SRPK1 H3C1 KIF23 VRK1 YES1 NPM1 ELAVL1 LMTK3 H2BC21 PHKG1 PRKAA2 BUB1B SUPT16H BTK VPS52 SNRK INSR SLK
RPS6KB1 BAZ1B NBN PPP2R5C KIT CAND1 RIPK2 BRCA1 KPNA1 OXSR1 UBR2 CCND3 MRE11 BTF3L4 ACVR1B MSN CTR9 CCT7 AKT1 CDKL5 LMTK1 CCT8 PKN3 PRDX1 LYAR
PAICS MAPK9 MTOR YWHAH RPS6KA4 CDK8 PDGFRB PSMD1 MAPK14 MAPK3 XRCC5 WDR46 RCC1 YWHAB PHKG2 PRKCZ STAT1 PIM2 PSMD4 FYN VRK2 DDX46 MAPK11 CDK9 EIF4A3
CCNB1 MYLK TRIB3 KARS1 PDGFRA MELK
